# response to amino acid

Organism: Bos taurus
Source: Gene Ontology annotations
Aspect: biological process
Evidence codes: IDA direct assay; IEA electronic annotation; ISS sequence or structural similarity

Any process that results in a change in state or activity of a cell or an organism (in terms of movement, secretion, enzyme production, gene expression, etc.) as a result of an amino acid stimulus. An amino acid is a carboxylic acids containing one or more amino groups.

Genes annotated directly (2):
- RRAGA (Ras related GTP binding A): involved in, ISS
- SLC1A3 (solute carrier family 1 member 3): acts upstream of or within, IDA PMID:7723632

Genes annotated directly: involved in, IEA (5):
GLRA4 LOC507930 MTOR RRAGC RRAGD

Further genes annotated to more specific terms (42):
- A0AAA9RZ99
- ATP6V0D1 (ATPase H+ transporting V0 subunit d1)
- ATP6V1D (ATPase H+ transporting V1 subunit D)
- CAPN2 (calpain 2)
- CASTOR1 (cytosolic arginine sensor for mTORC1 subunit 1)
- CASTOR2 (cytosolic arginine sensor for mTORC1 subunit 2)
- CPEB3 (cytoplasmic polyadenylation element binding protein 3)
- CUL3 (cullin 3)
- EP300 (E1A binding protein p300)
- GH1 (growth hormone 1)
- GLRA1 (glycine receptor alpha 1)
- GRIN1 (glutamate ionotropic receptor NMDA type subunit 1)
- INS (insulin)
- KLHL22 (kelch like family member 22)
- LAMTOR1 (late endosomal/lysosomal adaptor, MAPK and MTOR activator 1)
- LAMTOR2 (late endosomal/lysosomal adaptor, MAPK and MTOR activator 2)
- LAMTOR3 (late endosomal/lysosomal adaptor, MAPK and MTOR activator 3)
- LAMTOR4 (late endosomal/lysosomal adaptor, MAPK and MTOR activator 4)
- LAMTOR5 (late endosomal/lysosomal adaptor, MAPK and MTOR activator 5)
- LARS1 (leucyl-tRNA synthetase 1)
- LOC132345539 (ragulator complex protein LAMTOR5-like)
- LOC539009 (ras-related GTP-binding protein A)
- MAT2A (methionine adenosyltransferase 2A)
- MIR224 (microRNA mir-224)
- MIR342 (microRNA mir-342)
- MIR421 (microRNA mir-421)
- MIR455 (microRNA mir-455)
- MIR545 (microRNA mir-545)
- MIR95 (microRNA mir-95)
- PRL (prolactin)
- RPTOR (regulatory associated protein of MTOR complex 1)
- RRAGB (Ras related GTP binding B)
- SAMTOR (S-adenosylmethionine sensor upstream of mTORC1)
- SESN2 (sestrin 2)
- SESN3 (sestrin 3)
- SH3BP4 (SH3 domain binding protein 4)
- SLC38A9 (solute carrier family 38 member 9)
- SPAAR (small regulatory polypeptide of amino acid response)
- STAMBPL1 (STAM binding protein like 1)
- TUBA1A (tubulin, alpha 1a)
- UBR1 (ubiquitin protein ligase E3 component n-recognin 1)
- XBP1 (X-box binding protein 1)

Identifier: GO:0043200
Synonyms: response to amino acid stimulus
Parent terms: is a response to acid chemical
Child terms with annotated genes: response to L-leucine (9); cellular response to amino acid stimulus (42); response to L-glutamate (1); response to L-arginine (5); response to methionine (3); response to glycine (1)
